Organism: Bos taurus
Source: Gene Ontology annotations
Aspect: molecular function
Evidence codes: IEA electronic annotation

Genes annotated directly: enables, IEA (6):
CNGB1, CNGA3, CNGA2, CNGA1, CNGA4, CNGB3

Further genes annotated to more specific terms (5):
HCN1 AQP1 HCN2 HCN4 A0AAF6YHR7

GO term: intracellularly cyclic nucleotide-activated monoatomic cation channel activity
Enables the transmembrane transfer of a monoatomic cation by a channel that opens when intracellular cyclic nucleotide has been bound by the channel complex or one of its constituent parts.
Identifier: GO:0005221
Synonyms: intracellular cyclic nucleotide activated monoatomic cation channel activity; intracellular cyclic nucleotide-activated monoatomic cation channel activity
Parent terms: is a intracellularly ligand-gated monoatomic ion channel activity; is a cyclic nucleotide-activated monoatomic ion channel activity; is a ligand-gated monoatomic cation channel activity
Child terms with annotated genes: intracellularly cAMP-activated cation channel activity (9); intracellularly cGMP-activated cation channel activity (8)
